ubiquitin-like protein peptidase activity
Bos taurus, Gene Ontology annotations

An isopeptidase activity that cleaves ubiquitin or ubiquitin-like proteins (ULP; e.g. ATG8, ISG15, NEDD8, SUMO) from target proteins.

Identifier: GO:0019783
Synonyms: small conjugating protein-specific isopeptidase activity; small conjugating protein-specific protease activity; ubiquitin-like hydrolase activity; ubiquitin-like protein-specific isopeptidase activity; ubiquitin-like protein-specific protease activity; ubiquitinyl-like hydrolase activity
Parent terms: is a peptidase activity
Child terms with annotated genes: deSUMOylase activity (5); deNEDDylase activity (6); ISG15-specific peptidase activity (1); ubiquitin-like protein-specific endopeptidase activity (3); deUFMylase activity (2); deubiquitinase activity (90)
Aspect: molecular function
Evidence codes: IEA electronic annotation

Genes annotated directly (3):
- USP50 (ubiquitin specific peptidase 50): enables, IEA
- USP31 (ubiquitin specific peptidase 31): enables, IEA
- USP43 (ubiquitin specific peptidase 43): enables, IEA

Further genes annotated to more specific terms (99):
A0A3Q1MC38 A0A3Q1MS79 A0AAF6Z7L1 ATXN3 BAP1 BRCC3 COPS5 CYLD DESI2 EIF3F EIF3H HINT1 JOSD1 JOSD2 LOC112446467 LOC782385 LOC790134 MINDY1 MINDY2 MINDY3 MINDY4 MINDY4B MPND OTUB1 OTUB2
OTUD1 OTUD3 OTUD4 OTUD5 OTUD6A OTUD6B OTUD7A OTUD7B OTULIN SENP1 SENP2 SENP3 SENP6 SENP7 SENP8 STAMBP STAMBPL1 TNFAIP3 UCHL1 UCHL3 UCHL5 UFSP1 UFSP2 USP1 USP10
USP11 USP12 USP13 USP14 USP15 USP16 USP18 USP19 USP2 USP20 USP21 USP22 USP24 USP25 USP26 USP27X USP28 USP3 USP30 USP32 USP33 USP34 USP35 USP36 USP37
USP38 USP39 USP4 USP40 USP42 USP44 USP45 USP46 USP47 USP48 USP49 USP5 USP53 USP54 USP7 USP8 USP9X USP9Y USPL1 VCPIP1 YOD1 ZC3H12A ZRANB1 ZUP1
